Organism: Homo sapiens
Source: miEAA, miRTarBase mature

microRNAs (12):
- hsa-miR-199a-3p
- hsa-miR-199b-3p
- hsa-miR-222-5p
- hsa-miR-26b-5p
- hsa-miR-29b-3p
- hsa-miR-3129-5p
- hsa-miR-3171
- hsa-miR-335-5p
- hsa-miR-4264
- hsa-miR-4797-3p
- hsa-miR-802
- hsa-miR-936

microRNA set: COL4A5
